Organism: Rattus norvegicus
Source: Rat Genome Database Pathway Ontology annotations
Evidence codes: IDA direct assay

Genes annotated directly (2):
- Hsd3b5 (hydroxy-delta-5-steroid dehydrogenase, 3 beta- and steroid delta-isomerase 5): IDA PMID:12441193; IDA PMID:4392955
- Akr1c3 (aldo-keto reductase family 1, member C3): IDA PMID:4392955

Further genes annotated to more specific terms (93):
- Acat2 (acetyl-CoA acetyltransferase 2)
- Acox2 (acyl-CoA oxidase 2)
- Akr1c1 (aldo-keto reductase family 1, member C1)
- Akr1d1 (aldo-keto reductase family 1, member D1)
- Amacr (alpha-methylacyl-CoA racemase)
- Baat (bile acid CoA:amino acid N-acyltransferase)
- Cel (carboxyl ester lipase)
- Ch25h (cholesterol 25-hydroxylase)
- Comt (catechol-O-methyltransferase)
- Cyp11a1 (cytochrome P450, family 11, subfamily a, polypeptide 1)
- Cyp11b1 (cytochrome P450, family 11, subfamily b, polypeptide 1)
- Cyp11b2 (cytochrome P450, family 11, subfamily b, polypeptide 2)
- Cyp11b3 (cytochrome P450, family 11, subfamily b, polypeptide 3)
- Cyp17a1 (cytochrome P450, family 17, subfamily a, polypeptide 1)
- Cyp19a1 (cytochrome P450, family 19, subfamily a, polypeptide 1)
- Cyp1a1 (cytochrome P450, family 1, subfamily a, polypeptide 1)
- Cyp1b1 (cytochrome P450, family 1, subfamily b, polypeptide 1)
- Cyp21a1 (cytochrome P450, family 21, subfamily a, polypeptide 1)
- Cyp27a1 (cytochrome P450, family 27, subfamily a, polypeptide 1)
- Cyp27b1 (cytochrome P450, family 27, subfamily b, polypeptide 1)
- Cyp2r1 (cytochrome P450, family 2, subfamily r, polypeptide 1)
- Cyp39a1 (cytochrome P450, family 39, subfamily a, polypeptide 1)
- Cyp3a18 (cytochrome P450, family 3, subfamily a, polypeptide 18)
- Cyp3a2 (cytochrome P450, family 3, subfamily a, polypeptide 2)
- Cyp3a23-3a1 (cytochrome P450, family 3, subfamily a, polypeptide 23-polypeptide 1)
- Cyp3a9 (cytochrome P450, family 3, subfamily a, polypeptide 9)
- Cyp46a1 (cytochrome P450, family 46, subfamily a, polypeptide 1)
- Cyp51 (cytochrome P450, family 51)
- Cyp7a1 (cytochrome P450 family 7 subfamily A member 1)
- Cyp7b1 (cytochrome P450 family 7 subfamily B member 1)
- Cyp8b1 (cytochrome P450 family 8 subfamily B member 1)
- Dhcr24 (24-dehydrocholesterol reductase)
- Dhcr7 (7-dehydrocholesterol reductase)
- Ebp (EBP, cholestenol delta-isomerase)
- Fdft1 (farnesyl diphosphate farnesyl transferase 1)
- Fdps (farnesyl diphosphate synthase)
- Fdx1 (ferredoxin 1)
- Fdxr (ferredoxin reductase)
- Ggps1 (geranylgeranyl diphosphate synthase 1)
- Hmgcr (3-hydroxy-3-methylglutaryl-CoA reductase)
- Hmgcs1 (3-hydroxy-3-methylglutaryl-CoA synthase 1)
- Hsd11b1 (hydroxysteroid 11-beta dehydrogenase 1)
- Hsd11b2 (hydroxysteroid 11-beta dehydrogenase 2)
- Hsd17b1 (hydroxysteroid (17-beta) dehydrogenase 1)
- Hsd17b12 (hydroxysteroid (17-beta) dehydrogenase 12)
- Hsd17b2 (hydroxysteroid (17-beta) dehydrogenase 2)
- Hsd17b3 (hydroxysteroid (17-beta) dehydrogenase 3)
- Hsd17b4 (hydroxysteroid (17-beta) dehydrogenase 4)
- Hsd17b6 (hydroxysteroid (17-beta) dehydrogenase 6)
- Hsd17b7 (hydroxysteroid (17-beta) dehydrogenase 7)
- Hsd17b8 (hydroxysteroid (17-beta) dehydrogenase 8)
- Hsd3b1 (hydroxy-delta-5-steroid dehydrogenase, 3 beta- and steroid delta-isomerase 1)
- Hsd3b2 (hydroxy-delta-5-steroid dehydrogenase, 3 beta- and steroid delta-isomerase 2)
- Hsd3b7 (hydroxy-delta-5-steroid dehydrogenase, 3 beta- and steroid delta-isomerase 7)
- Idi1 (isopentenyl-diphosphate delta isomerase 1)
- Lbr (lamin B receptor)
- Lipa (lipase A, lysosomal acid type)
- Lss (lanosterol synthase)
- Msmo1 (methylsterol monooxygenase 1)
- Mvd (mevalonate diphosphate decarboxylase)
- Mvk (mevalonate kinase)
- Nsdhl (NAD(P) dependent 3-beta-hydroxysteroid dehydrogenase NSDHL)
- Pmvk (phosphomevalonate kinase)
- Por (cytochrome p450 oxidoreductase)
- Sc5d (sterol-C5-desaturase)
- Scp2 (sterol carrier protein 2)
- Slc27a5 (solute carrier family 27 member 5)
- Soat1 (sterol O-acyltransferase 1)
- Soat2 (sterol O-acyltransferase 2)
- Sqle (squalene epoxidase)
- Srd5a1 (steroid 5 alpha-reductase 1)
- Srd5a2 (steroid 5 alpha-reductase 2)
- Srd5a3 (steroid 5 alpha-reductase 3)
- Star (steroidogenic acute regulatory protein)
- Sts (steroid sulfatase)
- Sult1e1 (sulfotransferase family 1E member 1)
- Sult2a1 (sulfotransferase family 2A member 1)
- Sult2a2 (sulfotransferase family 2A, dehydroepiandrosterone (DHEA)-preferring, member 2)
- Sult2b1 (sulfotransferase family 2B member 1)
- Tm7sf2 (transmembrane 7 superfamily member 2)
- Ugt1a1 (UDP glucuronosyltransferase family 1 member A1)
- Ugt1a2 (UDP glucuronosyltransferase 1 family, polypeptide A2)
- Ugt1a3 (UDP glycosyltransferase 1 family, polypeptide A3)
- Ugt1a5 (UDP glucuronosyltransferase family 1 member A5)
- Ugt1a6a (UDP glucuronosyltransferase family 1 member A6a)
- Ugt1a7c (UDP glucuronosyltransferase 1 family, polypeptide A7C)
- Ugt1a8 (UDP glucuronosyltransferase family 1 member A8)
- Ugt1a9 (UDP glucuronosyltransferase family 1 member A9)
- Ugt2a1 (UDP glucuronosyltransferase family 2 member A1)
- Ugt2a3 (UDP glucuronosyltransferase family 2 member A3)
- Ugt2b (UDP glycosyltransferase 2 family, polypeptide B)
- Ugt2b1 (UDP glucuronosyltransferase 2 family, polypeptide B1)
- Ugt2b37 (UDP-glucuronosyltransferase 2 family, member 37)

Pathway: isoprenoid metabolic pathway
Those metabolic reactions involved in the synthesis, utilization and/or degradation of isoprenoids or terpenoids - a large class of organic biomolecules. Isoprenoids are precursors of sterols such as cholesterol and its derivatives and also of non-sterol molecules, many of which are used in the post-translational modification of proteins. Plant isoprenoids are among the most commonly found and have a broad range of uses and applications in plants and beyond.
Identifier: PW:0000248
Parent terms: is a lipid metabolic pathway
Child terms with annotated genes: isoprenoid biosynthetic pathway (82); steroid metabolic pathway (94)
